Organism: Homo sapiens
Source: Harmonizome dataset GeneRIF Biological Term Annotations
Set type: biological term
Association: gene-biological term associations from literature-supported statements describing functions of genes
Measurement: association by literature curation

Genes (21):
- NUP214 (nucleoporin 214)
- RHOA (ras homolog family member A)
- PML (PML nuclear body scaffold)
- IL2RA (interleukin 2 receptor subunit alpha)
- ICAM1 (intercellular adhesion molecule 1)
- BLTP2 (bridge-like lipid transfer protein family member 2)
- PLXNB2 (plexin B2)
- ARHGEF11 (Rho guanine nucleotide exchange factor 11)
- NPM1 (nucleophosmin 1)
- PAX5 (paired box 5)
- CD74 (CD74 molecule)
- GNA12 (G protein subunit alpha 12)
- AKAP13 (A-kinase anchoring protein 13)
- HMMR (hyaluronan mediated motility receptor)
- RUNX1T1 (RUNX1 partner transcriptional co-repressor 1)
- ARHGEF1 (Rho guanine nucleotide exchange factor 1)
- F13A1 (coagulation factor XIII A chain)
- CEACAM6 (CEA cell adhesion molecule 6)
- ARHGEF12 (Rho guanine nucleotide exchange factor 12)
- WT1 (WT1 transcription factor)
- SET (SET nuclear proto-oncogene)

Gene set: leukemiaassociated
